Organism: Homo sapiens
Source: ChEA3 tissue library, innate immunity
Content: genes co-expressed with the factor in samples of this tissue

Co-expressed genes (300):
ZNF793, FGF9, GRM2, FAM227A, ZNF568, CCDC90B, SEZ6, DDX25, RILPL1, PAAF1, ZNF320, ZBTB8A, SYT5, ZDHHC15, TRMT9B, CNTNAP3, DNAL1, ZNF667, LLNLF-187D8.1, DISP2, TLCD2, PLA2G4E, GNAI3, RPGRIP1L, SLC29A4,
SVOP, RNFT2, CPT1C, ONECUT3, GABBR2, LSM11, NCAM1, RP11-111M22.2, SCAI, RAD52, RSPH14, SAMD5, C3orf70, ZNF527, MCF2L2, PCDHA4, ZNF397, AC008914.1, YIPF4, IFT22, FGF12, MANSC1, TMEM67, RIC3, SYT14,
INPP5F, RBMS3, KCNJ6, PLEKHA6, TTC19, PTPN4, INTU, CCDC180, ZNF471, CSTPP1, DPY19L2, ZNF154, PIWIL1, PRDM16, DNMT3A, ADARB2, HECW1, LSAMP, RIMS2, LINC02210, ZNF891, PEX11A, ATP10B, GPR137C, TTPAL,
DPPA4, ZBTB8B, PSORS1C1, RAPGEF4, CHRNB4, GHR, NEK5, CACNA1A, STKLD1, ZNF347, SPIRE2, NRN1, ZNF605, CTC-543D15.1, LUZP2, TNRC6B, CELF4, EFNA5, CHST6, MSI1, ACVR2B, TLCD3B, ARHGEF12, AS3MT, ZNF677,
DYNC2LI1, PTGR2, PIWIL3, BMPR1B, ANKRD62, SRRM4, G6PC1, GPLD1, ZNF8, ZNF829, DNASE1, FBXL2, PROX1, TFDP2, TACC2, ZNF462, SLC7A14, SLC35A3, TSHZ2, GJC1, RBFOX3, TMEM68, C17orf75, TBC1D24, CNKSR2,
RP11-722G7.1, FAM161A, ACTR3B, ZSCAN30, WDR31, ZNF623, ZNF37BP, CH17-296N19.1, CDH8, ZC3H8, KLHL7, EFHC1, PLCE1, PRR19, MTRES1, XXBAC-BCX105G6.12, MBD5, PLEKHH2, RPS6KL1, MORN3, VAMP2, VSNL1, RNF152, RP11-270M14.1, XKR4,
C1QTNF6, RUFY2, SLC4A8, MATN2, ASB3, TMTC3, GOLM2, ZNF665, C12orf60, CCDC30, ZNF483, GSDMB, METTL2A, PLA2G12A, RNF215, IFT38, NME7, MLANA, FANK1, CNPY1, USP49, LRRC49, NAV3, AARD, CRPPA,
ZNF716, GPR173, PPIL6, SPP2, CFAP54, CHIC1, FLJ42102, CTSLP2, SCN7A, PTPN14, NOS1, FGF13, ZNF395, PPP1R13L, EML6, IFT81, PGM5P2, SIRT3, CSMD3, PRKAR2A, RYR3, SAG, SPIN3, GABRG3, ZNF785,
EBF1, ARHGEF10, KPNA5, PGPEP1, RIC8B, CSMD2, HNF1A, IL3, PIAS2, PTCHD1, LRRC74BNL, KCNG4, LRIG2, KLK2, CMBL, ESRRG, WDR93, AP006285.1, AP006285.2, OSBPL2, CEP126, OSBPL6, MACROD2, MORN1, CBLN4,
CRB1, RABL2B, SEPTIN7P2, ORC4, RP11-643G16.4, SCRG1, TBC1D8B, GTF2IRD2B, LIX1, PLA2R1, ZNF827, GABPB2, PDE10A, ZFP14, CYP2C9, HSD17B13, CEACAM22P, C12orf76, CYP1A2, RPAIN, UVSSA, GEMIN6, RPS6KA5, AGBL4, TCTN2,
SREK1, NEGR1, CCDC40, ZNF714, GPALPP1, CTC-281F24.3, NUDT6, SLX4IP, GCNT3, PLEKHH3, HACE1, TTLL5, PCDHB1, ALG9, MIGA1, TBC1D32, ZNF442, LCLAT1, RP11-99A14.1, SPINK9, KBTBD6, FTO, SMAD2, FBXL17, RP11-313J2.1,
DNAJC18, SANBR, NCALD, ALDH7A1, TNFRSF19, TMEM45A, CCNB3P1, RP11-382D8.5, GAD2, AP3B2, ODF2L, C2orf81, LCTL, PRDM5, STK33, MED28, PRRT2, ANKS1B, ZNF835, TCF23, ZNF70, SRGAP1, AC000095.12, BMPR1A, OTUD6A

Transcription factor: ZNF540 (zinc finger protein 540)
